Organism: Mus musculus
Source: CellMarker 2.0
Tissue: Undefined
Condition: Rectal cancer

Marker genes (2):
- Cd44 (CD44 antigen): experiment (PMID 35120600)
- Itgb1 (integrin beta 1 (fibronectin receptor beta)): reported as CD29; experiment (PMID 35120600)

Cell type: Mesenchymal cell, Undefined, Rectal cancer
Cell Ontology: CL:0008019
Papers: Inflammatory fibroblasts mediate resistance to neoadjuvant therapy in rectal cancer. Cancer cell 2022 (PMID 35120600)
